# NKX1-1 (NK1 homeobox 1)

Organism: Homo sapiens
Source: ChEA3 tissue library, brain
Content: genes co-expressed with the factor in samples of this tissue

Co-expressed genes (300):
TUBB2B ROBO3 GPC2 TUBB3 SBK1 C1QL4 DPYSL5 LHX1 PLPPR3 ARHGAP33 NNAT DPYSL3 EBF3 MARCKSL1 SCRT2 SKOR2 CRMP1 EEF2 NMS EFNA2 MAB21L2 PAX2 CTD-2575K13.6 ZMIZ1 APC2
INA HOXB3 IGLON5 VANGL2 CELF3 ILF3 DPYSL4 KDM6B KIF21B NES TUBB TRIM67 CELSR3 CACNA1H EVX1 KIF26A DOT1L H1-10 SEMA6C ADAMTS7 MAP6 SLC6A5 EVX2 MAGED4B CACNG4
GRIN2D CD24 MAGED4 PCBP4 ACTG1 SMPD3 CTD-3088G3.8 GMIP SMARCA4 NXPH4 MIDN MACROH2A2 PBX3 DBN1 H1-0 ZFTA PLXNA3 YBX1 HOXD3 GOLGA2P7 B4GALNT4 MATCAP1 CYP26B1 CSNK1E RXFP3
CDH24 KIRREL2 ZBTB12 DCHS1 LHX3 SOX14 NSG1 MAB21L1 PHF21B ANO8 RAI1 TMEFF1 P2RX3 DISP3 RCOR2 AC073850.6 NREP EEF1A1 FAM171A2 EIF4G2 CYTH2 ISLR2 RGMB MN1 PLXNA1
ZNF618 RP11-46I8.4 AUTS2 FBN3 ADAMTS10 EPB41 DCC RNF44 IRX1 POU4F3 FBXL19 FSCN1 AC009336.19 ST8SIA2 MEX3A RP4-756H11.4 NKAIN1 FUS LA16C-349E11.1 AGRN MAZ PTPRS OTP SKOR1 MSI1
FIGNL2 NOVA2 BNIP3P34 BAHCC1 CHD4 MYT1 DRAXIN SFPQ DTX4 KB-1269D1.8 WIZ H2AB3 AC069063.1 TRIM28 RP11-57A19.4 NR2F1 SLC6A18 NOTCH1 RP11-50B3.1 GPR45 GDAP1L1 EPHB2 TTYH3 GPSM1 LHX5
CRABP1 RP5-1050K3.3 PHOX2B AC018696.1 FGFR3P6 GNG2 OR51F2 KHDRBS1 AC255093.1 CCR12P SLC25A29 ASCL3 NIPA2P2 PRRT4 TMEM132A CNTFR CAMSAP3 TCF3 HMGN1 EVL NSD2 RP11-576N17.2 MMP15 PTMS RP11-349G13.2
ARK2C L1CAM JUN AFDN DDAH2 RPL39P31 HNRNPA3 IRX2 ATOH1 HES4 JPT1 FNBP1L GPRIN1 CHD3 H3-3A NCAM1 PRRC2B SNRPFP4 SLC25A6 HNRNPA0 GPR173 MICAL1 CRACD ATAT1 AL022345.11
HOXA5 TLCD3B FAM231A KDM1A OOSP2 PAX8 RPL5P2 SF3A2 SCGB1C2 FASN RP11-449D8.3 SMARCD1 HNRNPA1 CENPVL3 HOXB8 BAG6 HSPA1B RP13-766D20.1 ATXN2L MEX3B HOXC4 HMGB3P12 RP11-445O16.2 MEGF6 PPP1R18
NDUFA5P8 ANKS1A BAGE5 RGMA PLEKHG2 RPL18A PODXL2 RP11-261B23.1 CARMIL3 PDIA3P2 FAM231C CTD-2335O3.2 SOX12 RPL4 SMARCB1 FOXP4 MNX1 RP11-167P23.2 RP1-81D8.4 CSH2 HNRNPD MVB12B NGFR RP11-170L3.2 RP1-199H16.6
TSPAN18 ZNF423 DEFA9P CTD-2085J24.5 ZNF29P FERD3L LDB1 LIMD2 RND2 EEF1G ECEL1P3 OR51A9P OR8Q1P ANKRD13B DLGAP4 KB-1572G7.5 IGDCC3 OR5G5P OR51C1 TRBV23OR9-2 RP3-382I10.2 ZSWIM4 DEFB133 STRN4 IGKV2-29
RP11-11A9.2 RP11-200A13.1 PBX2 HCN4 RP1-125I3.4 CRABP2 RP11-11A9.1 RP11-379P1.4 GAS2L1P1 RPRM ARVCF PIK3C2B BASP1 EEF1A1P40 IGSF9 RP11-395I6.1 RP11-160C18.4 RP11-7G12.2 SEMA5B RP11-169I9.2 FAM90A9 SLC25A1P2 GREB1 BOC PCGF2
